TATDN2 (TatD DNase domain containing 2)
Homo sapiens, LncTarD

Positively regulated targets (1):
- ERBB2 (erb-b2 receptor tyrosine kinase 2): Non-small cell lung cancer, cell growth(+);cell metastasis(+); PMID 26943769
